GO term: mitochondria-associated endoplasmic reticulum membrane contact site
Species: Schizosaccharomyces pombe
Database: Gene Ontology annotations
Description: A zone of apposition between endoplasmic-reticulum and mitochondrial membranes, structured by bridging complexes. These contact sites are thought to facilitate inter-organelle calcium and phospholipid exchange.
Identifier: GO:0044233
Synonyms: endoplasmic reticulum-mitochondrion membrane contact site; ER-mitochondrion membrane contact site; mitochondria-associated ER membrane; mitochondria-associated membrane; mitochondria-endoplasmic reticulum (ER) contact
Parent terms: is a organelle membrane contact site
Child terms with annotated genes: ERMES complex (5)
Aspect: cellular component
Evidence codes: IDA direct assay

Genes annotated directly (2):
- ltc1 (sterol transfer protein Ltc1): is active in, IDA PMID:40124504
- mdm34 (protein Mdm34): is active in, IDA PMID:40124504

Further genes annotated to more specific terms (4):
- gem1 (ERMES complex GTPase subunit Gem1)
- mdm10 (Mdm10/Mdm12/Mmm1 complex subunit Mdm10)
- mdm12 (ERMES complex subunit MDM12)
- mmm1 (ERMES complex subunit Mmm1)
